Relations of Homo sapiens ACAD11 in curated interaction databases, through Pathway Commons

ACAD11 interacts with AATK (IntAct/BioGRID) [PMID 35384245]; ABCG1 (BioGRID) [PMID 33961781]; AGPS (BioGRID) [PMID 34079125]; AMOT (IntAct/BioGRID) [PMID 24366813]; ANKLE2 (BioGRID) [PMID 33961781]; APP (BioGRID) [PMID 21832049]; ARIH1 (BioGRID) [PMID 27565346]; ASAP3 (IntAct/BioGRID) [PMID 28514442, 33961781]; BEX1 (BioGRID) [PMID 33961781]; BEX2 (BioGRID) [PMID 33961781]; BMT2 (IntAct/BioGRID) [PMID 28514442, 33961781]; BRD2 (BioGRID) [PMID 31753913]; CAPRIN1 (BioGRID) [PMID 35271311]; CAT (IntAct/BioGRID) [PMID 29568061]; CCNC (BioGRID) [PMID 24981860]; CD2BP2 (IntAct/BioGRID) [PMID 28514442, 28561026, 32296183, 33961781, 35271311]; CDC34 (BioGRID) [PMID 29564676]; CDH5 (IntAct/BioGRID) [PMID 28514442, 33961781]; CDK19 (BioGRID) [PMID 24981860]; CDK7 (IntAct/BioGRID) [PMID 29568061]; CDK8 (BioGRID) [PMID 24981860]; CEP85L (BioGRID) [PMID 33961781]; CFAP299 (BioGRID) [PMID 33961781]; CFC1 (BioGRID) [PMID 33961781]; CLUAP1 (BioGRID) [PMID 29615496].
ACAD11 interacts with CNTN5 (IntAct/BioGRID) [PMID 28514442, 33961781]; COPRS (BioGRID) [PMID 33961781]; CUL9 (BioGRID) [PMID 33961781]; DCAF8 (IntAct/BioGRID) [PMID 28514442, 33961781]; DCAF8L2 (BioGRID) [PMID 33961781]; DRG1 (BioGRID) [PMID 35271311]; DUSP19 (IntAct/BioGRID) [PMID 26186194, 28514442, 33961781]; DVL2 (BioGRID) [PMID 36398662]; ELFN2 (BioGRID) [PMID 33961781]; EMX2 (BioGRID) [PMID 33961781]; ESR1 (IntAct/BioGRID) [PMID 31527615]; ESR2 (IntAct) [PMID 21182203]; FAM124A (BioGRID) [PMID 33961781]; FAM9A (IntAct/BioGRID) [PMID 26186194, 28514442, 33961781]; FZR1 (BioGRID) [PMID 33306668]; GATA4 (BioGRID) [PMID 35182466]; GPBP1L1 (IntAct/BioGRID) [PMID 28514442, 33961781]; GPR156 (IntAct/BioGRID) [PMID 28514442, 33961781]; GTSE1 (IntAct/BioGRID) [PMID 26496610, 28514442, 33961781]; HDLBP (BioGRID) [PMID 36244648]; HECTD1 (BioGRID) [PMID 33711283]; HNRNPA2B1 (BioGRID) [PMID 35271311]; HNRNPH1 (BioGRID) [PMID 35271311]; HSPB8 (IntAct/BioGRID) [PMID 28514442, 33961781]; IFT22 (BioGRID) [PMID 33961781].
ACAD11 interacts with IL17RA (IntAct/BioGRID) [PMID 28514442, 33961781]; ILF2 (BioGRID) [PMID 33961781]; ISY1 (BioGRID) [PMID 33961781]; JAK1 (BioGRID) [PMID 36736316]; JAZF1 (BioGRID) [PMID 33961781]; JUN (IntAct) [PMID 25609649]; KCTD17 (IntAct/BioGRID) [PMID 26186194, 28514442, 33961781]; KHDRBS2 (IntAct/BioGRID) [PMID 28514442, 33961781]; KIF14 (BioGRID) [PMID 31586073]; LMNA (IntAct/BioGRID) [PMID 29568061]; LRFN2 (BioGRID) [PMID 33961781]; LYPD4 (BioGRID) [PMID 33961781]; LZTS2 (IntAct/BioGRID) [PMID 28514442, 33961781]; MAFB (BioGRID) [PMID 31822558]; MAGEA3 (BioGRID) [PMID 33961781]; MED1 (BioGRID) [PMID 24981860]; MED10 (BioGRID) [PMID 24981860]; MED11 (BioGRID) [PMID 24981860]; MED12 (BioGRID) [PMID 24981860]; MED12L (BioGRID) [PMID 24981860]; MED13 (BioGRID) [PMID 24981860]; MED13L (BioGRID) [PMID 24981860]; MED14 (BioGRID) [PMID 24981860]; MED15 (BioGRID) [PMID 24981860]; MED16 (BioGRID) [PMID 24981860].
ACAD11 interacts with MED17 (BioGRID) [PMID 24981860]; MED18 (BioGRID) [PMID 24981860]; MED19 (BioGRID) [PMID 24981860]; MED20 (BioGRID) [PMID 24981860]; MED21 (IntAct/BioGRID) [PMID 24981860]; MED22 (BioGRID) [PMID 24981860]; MED24 (BioGRID) [PMID 24981860]; MED26 (BioGRID) [PMID 24981860]; MED27 (BioGRID) [PMID 24981860]; MED28 (BioGRID) [PMID 24981860]; MED29 (BioGRID) [PMID 24981860]; MED30 (BioGRID) [PMID 24981860]; MED31 (BioGRID) [PMID 24981860]; MED4 (BioGRID) [PMID 24981860]; MED6 (BioGRID) [PMID 24981860]; MED7 (IntAct/BioGRID) [PMID 24981860]; MED8 (BioGRID) [PMID 24981860]; MED9 (BioGRID) [PMID 24981860]; MIER2 (IntAct/BioGRID) [PMID 26186194, 28514442, 33961781]; MTMR4 (BioGRID) [PMID 27432908, 28675297]; NEMP1 (IntAct/BioGRID) [PMID 28514442, 33961781]; NINL (BioGRID) [PMID 26485645]; NR3C1 (BioGRID) [PMID 31182584]; NR4A1 (IntAct/BioGRID) [PMID 28514442, 33961781]; NSFL1C (BioGRID) [PMID 26389662].
ACAD11 interacts with PDIA5 (BioGRID) [PMID 33961781]; PDYN (IntAct/BioGRID) [PMID 26186194, 28514442, 33961781]; PER2 (BioGRID) [PMID 33961781]; PEX5 (BioGRID) [PMID 22002062, 30378028]; PHIP (BioGRID) [PMID 31753913]; PICK1 (BioGRID) [PMID 33961781]; PIMREG (BioGRID) [PMID 26186194]; POLR3E (IntAct/BioGRID) [PMID 28514442, 33961781]; PPP6R1 (IntAct/BioGRID) [PMID 24255178]; PPP6R2 (IntAct/BioGRID) [PMID 28514442, 33961781]; PPP6R3 (BioGRID) [PMID 24255178]; PRKN (BioGRID) [PMID 35256949, 35509820]; PRMT1 (BioGRID) [PMID 34728620]; PSD4 (BioGRID) [PMID 33961781]; PSPC1 (BioGRID) [PMID 35271311]; PTGES3 (BioGRID) [PMID 33961781, 35271311]; PTPN14 (IntAct/BioGRID) [PMID 27432908, 28514442]; PTPN7 (BioGRID) [PMID 27432908]; RACK1 (BioGRID) [PMID 35271311]; RAF1 (BioGRID) [PMID 36244648]; RIGI (BioGRID) [PMID 32513696]; RPS16 (BioGRID) [PMID 35271311]; SART3 (IntAct/BioGRID) [PMID 28514442, 33961781]; SDF4 (IntAct/BioGRID) [PMID 26186194, 28514442, 33961781]; SDHB (IntAct/BioGRID) [PMID 28514442, 33961781].
ACAD11 interacts with SLBP (BioGRID) [PMID 33961781]; SLC7A6OS (BioGRID) [PMID 28561026]; SLX4 (BioGRID) [PMID 37071664]; SNRNP70 (BioGRID) [PMID 29802200]; SOX5 (BioGRID) [PMID 33961781]; STK25 (BioGRID) [PMID 26186194]; TBKBP1 (IntAct/BioGRID) [PMID 21903422]; TCL1B (IntAct/BioGRID) [PMID 26186194, 28514442, 33961781]; TINAG (IntAct/BioGRID) [PMID 28514442, 33961781]; TMOD4 (IntAct/BioGRID) [PMID 28514442, 33961781]; TNIP1 (BioGRID) [PMID 36898370]; TRAFD1 (IntAct/BioGRID) [PMID 28514442, 33961781]; TRAK2 (IntAct/BioGRID) [PMID 26186194, 28514442, 33961781]; TRIM44 (IntAct/BioGRID) [PMID 28514442, 33961781]; TRIM67 (BioGRID) [PMID 36215168]; TTC4 (IntAct/BioGRID) [PMID 25036637]; UBXN7 (BioGRID) [PMID 26389662]; URGCP (BioGRID) [PMID 33961781]; ZMYM5 (BioGRID) [PMID 26186194]; ZNF8 (BioGRID) [PMID 33961781].